Organism: Candida albicans SC5314
Source: Gene Ontology annotations
Aspect: molecular function
Evidence codes: IBA biological aspect of ancestor

Genes annotated directly: enables, IBA (4):
- CAALFM_C102030CA (uncharacterized protein)
- CAALFM_CR09110CA
- CBR1 (Cbr1p)
- MCR1

GO term: cytochrome-b5 reductase activity, acting on NAD(P)H
Catalysis of the reaction: 2 Fe(III)-[cytochrome b5] + NAD(P)H = 2 Fe(II)-[cytochrome b5] + NAD(P)+ + H+.
Identifier: GO:0004128
Parent terms: is a oxidoreductase activity, acting on NAD(P)H, heme protein as acceptor
